Organism: Sus scrofa
Source: Gene Ontology annotations
Aspect: biological process
Evidence codes: IEA electronic annotation; ISS sequence or structural similarity

Genes annotated directly (1):
- TGFB1 (transforming growth factor beta 1): involved in, ISS; IEA

Genes annotated directly: involved in, IEA (12):
NR1H4, ZBTB7B, IL18, LY9, PHB1, IL23A, IL2, IL12B, MYD88, IL21, SLAMF6, PRKCQ

GO term: positive regulation of interleukin-17 production
Any process that activates or increases the frequency, rate, or extent of production of any member of the interleukin-17 family of cytokines.
Identifier: GO:0032740
Synonyms: positive regulation of CTLA-8 production; positive regulation of Cytotoxic T-lymphocyte-associated antigen 8 production; positive regulation of IL-17 production; up regulation of interleukin-17 production; up-regulation of interleukin-17 production; upregulation of interleukin-17 production
Parent terms: is a positive regulation of cytokine production; is a regulation of interleukin-17 production
Regulates: positively regulates interleukin-17 production
